GO term: angiotensin-mediated drinking behavior
Species: Rattus norvegicus
Database: Gene Ontology annotations
Description: The drinking behavior that is mediated by the action of angiotensin in the brain. Angiotensin stimulates the brain centers that control thirst.
Identifier: GO:0003051
Synonyms: angiotensin mediated drinking behavior
Parent terms: is a drinking behavior; part of brain renin-angiotensin system
Aspect: biological process
Evidence codes: IDA direct assay; IEA electronic annotation; IMP mutant phenotype; ISO sequence orthology

Genes annotated directly (3):
- Agt (angiotensinogen): involved in, IDA PMID:21281609; IMP PMID:9622148
- Tacr1 (tachykinin receptor 1): involved in, IMP PMID:9437747
- Ace2 (angiotensin converting enzyme 2): involved in, IEA; ISO
